Organism: Xenopus tropicalis
Source: Alliance of Genome Resources disease annotations
Evidence codes: IEA electronic annotation

Associated genes (1):
- ahcy (adenosylhomocysteinase): implicated via orthology, IEA based on Ahcy (Rno)

Disease: pyridoxine deficiency anemia
A nutritional deficiency disease that is characterized by normocytic anemia associated with deficiency of pyridoxine (vitamin B6), and has material basis in decreased intake, malabsorption, increased clearance or breakdown, and certain medications (eg isoniazid).
Identifier: DOID:8455
Synonyms: pyridoxine deficiency; vitamin B6 deficiencies; vitamin B6 deficiency; vitamin B6 deficiency syndrome
Parent terms: is a anemia; is a Vitamin B Deficiency
